Structure: posterior lateral line placode
Species: Danio rerio
Database: Alliance of Genome Resources curated wild-type expression
Description: Dorsolateral placode that gives rise to the posterior lateral line.
Identifier: ZFA:0001156
Synonyms: posterior lateral line placodes
Parent terms: is a dorsolateral placode; part of posterior lateral line system
Aspect: zebrafish anatomy

Genes expressed here (19):
- atp1b3a (ATPase Na+/K+ transporting subunit beta 3a): (Segmentation:10-13 somites, RNA in situ) PMID:8951667; (Segmentation:20-25 somites, RNA in situ) PMID:8951667
- cdh10a (cadherin 10, type 2a (T2-cadherin)): (Segmentation:14-19 somites, RNA in situ) PMID:16488669
- cdh6 (cadherin 6): (Segmentation:10-13 somites, RNA in situ) PMID:16258934; (Segmentation:14-19 somites, RNA in situ) PMID:16488669; 3 more
- chga (chromogranin A): (Segmentation:20-25 somites, RNA in situ) PMID:18586978; (Segmentation:26+ somites, RNA in situ) PMID:18586978; 2 more
- cxcr4b (C-X-C motif chemokine receptor 4b): (Segmentation:20-25 somites, RNA in situ) PMID:17394634
- eya1 (EYA transcriptional coactivator and phosphatase 1): (Segmentation:14-19 somites, RNA in situ) PMID:12070088
- fgf10a (fibroblast growth factor 10a): (Segmentation:20-25 somites, RNA in situ) PMID:24358375; (Segmentation:14-19 somites, RNA in situ) PMID:24358375
- flot1a (flotillin 1a): (Segmentation:26+ somites, RNA in situ) PMID:15690489; (Segmentation:14-19 somites, RNA in situ) PMID:15690489
- hmx3a (H6 family homeobox 3a): (Segmentation:20-25 somites, RNA in situ) PMID:11025218; (Segmentation:14-19 somites, RNA in situ) PMID:11025218
- hoxb6a (homeobox B6a): (Segmentation:14-19 somites, RNA in situ) PMID:24082091
- hoxb8a (homeobox B8a): (Segmentation:14-19 somites, RNA in situ) PMID:24082091
- myo1b (myosin IB): (Segmentation:14-19 somites, RNA in situ) PMID:18078791
- ndrg4 (NDRG family member 4): (Segmentation:26+ somites, RNA in situ) PMID:18407257
- neurod1 (neuronal differentiation 1): (Segmentation:14-19 somites, RNA in situ) PMID:22031898; (Segmentation:14-19 somites, RNA in situ) PMID:21264220
- neurog1 (neurogenin 1): (Segmentation:14-19 somites, RNA in situ) PMID:19111617
- six1b (SIX homeobox 1b): (Segmentation:14-19 somites, RNA in situ) PMID:18789916
- stmn2a (stathmin 2a): (Segmentation:14-19 somites, RNA in situ) PMID:19272335
- stmn2b (stathmin 2b): (Segmentation:14-19 somites, RNA in situ) PMID:19272335
- tbx2b (T-box transcription factor 2b): (Segmentation:14-19 somites, RNA in situ) PMID:10664151
